microRNA set: phospholipase activity (GO:0004620)
Species: Mus musculus
Database: miEAA, GO Annotations indirect mature

microRNAs (22):
mmu-miR-3093-3p mmu-miR-3085-3p mmu-miR-196b-5p mmu-miR-155-5p mmu-miR-3105-5p mmu-miR-223-3p mmu-miR-26a-5p mmu-miR-3064-5p mmu-miR-7b-5p mmu-miR-140-5p mmu-miR-3470b mmu-miR-9-5p mmu-miR-129-2-3p mmu-miR-196a-5p mmu-miR-665-3p mmu-miR-3082-5p mmu-miR-3087-3p mmu-miR-129-1-3p mmu-miR-5101 mmu-miR-1896 mmu-miR-669o-5p mmu-miR-669c-5p
